# LEM domain containing (LEMD)

Organism: Homo sapiens
Source: HGNC gene groups

References: PMID:25863918.

Members (7):
- ANKLE1 (ankyrin repeat and LEM domain containing 1)
- ANKLE2 (ankyrin repeat and LEM domain containing 2)
- EMD (emerin)
- LEMD1 (LEM domain containing 1)
- LEMD2 (LEM domain nuclear envelope protein 2)
- LEMD3 (LEM domain containing 3)
- TMPO (thymopoietin)

Identifier: HGNC group 1087
